GAD Gene-Disease Associations
Organism: Homo sapiens
Source: Harmonizome
Gene-disease associations curated from genetic association studies

AS3MT (precancerous conditions; skin neoplasms; disease cluster belonging to disease group cancer (Genetic Association Database))
MBL2 (carotid artery stenosis; carotid stenosis; recurrence; disease cluster belonging to disease group cardiovascular (Genetic Association Database))
CYP2A6 (genetic polymorphism of cytochrome p450 2a6 and the body status of iron stores; disease cluster belonging to disease group other (Genetic Association Database))
TNF, TP53 (cervical neoplasm; papillomavirus infections; precancerous conditions; uterine cervical neoplasms; disease cluster belonging to disease group cancer (Genetic Association Database))
IL10, TNFRSF10A, TRB (chronic lymphocytic leukaemia; disease cluster belonging to disease group cancer (Genetic Association Database))
PPARG (hyperglycemia; obesity; disease cluster belonging to disease group metabolic (Genetic Association Database))
NRL (dominant retinitis pigmentosa; disease cluster belonging to disease group other (Genetic Association Database))
FMR1 (ovarian dysfunction)
HLA-DQB1 (papillomavirus infection; disease cluster belonging to disease group infection (Genetic Association Database))
ABCA1 (high density lipoprotein cholesterol level; disease cluster belonging to disease group metabolic (Genetic Association Database))
SLC6A3, SLC6A4 (depression; alcohol withdrawal; disease cluster belonging to disease group psych (Genetic Association Database))
KCNJ11 (familial hyperinsulinism.)
MTHFR (apoplexy; myocardial infarction; peripheral vascular diseases; stroke; thrombosis; disease cluster belonging to disease group cardiovascular (Genetic Association Database))
NPM1 (leukemia, myeloid, acute; neoplasm, residual; recurrence; disease cluster belonging to disease group cancer (Genetic Association Database))
MBL2 (inflammation; sjogren's syndrome; disease cluster belonging to disease group unknown (Genetic Association Database))
DPYD, MTHFR, TYMS (neurotoxicity syndromes; pancreatic neoplasm; pancreatic neoplasms; stomach neoplasms; disease cluster belonging to disease group cancer (Genetic Association Database))
F5, MTHFR, PTH1R (recurrent fetal loss; disease cluster belonging to disease group reproduction (Genetic Association Database))
TERC, TERT (bone marrow diseases; dyskeratosis congenita; disease cluster belonging to disease group metabolic (Genetic Association Database))
CYP2C19, CYP2C9 (lung cancer; esophageal cancer; stomach cancer; bladder cancer; warfarin sensitivity; disease cluster belonging to disease group cancer (Genetic Association Database))
APOE (alzheimer disease; cardiovascular diseases; colorectal neoplasms; macular degeneration; disease cluster belonging to disease group cardiovascular (Genetic Association Database))
ERCC1 (carcinoma; nasopharyngeal neoplasms; neoplasm recurrence, local; disease cluster belonging to disease group cancer (Genetic Association Database))
ACE (chronic renal failure; hypertrophy, left ventricular; kidney failure, chronic; left ventricular hypertrophy; polycystic kidney, autosomal dominant; disease cluster belonging to disease group renal (Genetic Association Database))
F2, F5, MTHFR (acute lymphocytic leukemia; hematologic neoplasms; precursor cell lymphoblastic leukemia-lymphoma; thrombophilia; disease cluster belonging to disease group cancer (Genetic Association Database))
CAPN10 (glucose metabolism; disease cluster belonging to disease group metabolic (Genetic Association Database))
CDY1, DAZ1 (azoospermia; chromosome deletion; infertility, male; oligospermia; sex chromosome aberrations; sex chromosome disorders of sex development; disease cluster belonging to disease group reproduction (Genetic Association Database))
SLC11A1 (tuberculosis, multidrug-resistant; tuberculosis, pulmonary; disease cluster belonging to disease group infection (Genetic Association Database))
VEGFA (kidney failure, chronic; polycystic kidney, autosomal dominant; disease cluster belonging to disease group renal (Genetic Association Database))
ECE1 (blood pressure, arterial; heart rate; orthostatic intolerance; disease cluster belonging to disease group cardiovascular (Genetic Association Database))
MED12 (schizophrenia; hypothyroidism; disease cluster belonging to disease group psych (Genetic Association Database))
GYPA, HLA-DQA1, LDLR (hypertension; beta-glucuronidase; anaphylactoid purpura; disease cluster belonging to disease group cardiovascular (Genetic Association Database))
